Organism: Homo sapiens
Source: Probes & Drugs

Targets (7):
- CCNB1 (cyclin B1): biochemical pActivity 5.8; cellular pActivity 5.8
- CCNB2 (cyclin B2): biochemical pActivity 5.8; cellular pActivity 5.8
- CCNB3 (cyclin B3): biochemical pActivity 5.8; cellular pActivity 5.8
- CDK1 (cyclin dependent kinase 1): biochemical pActivity 5.8; cellular pActivity 5.8
- CDK5 (cyclin dependent kinase 5): biochemical pActivity 5.89
- CDK5R1 (cyclin dependent kinase 5 regulatory subunit 1): biochemical pActivity 5.89
- GSK3B (glycogen synthase kinase 3 beta): biochemical pActivity 7.1; cellular pActivity 7.1

Compound: PD082474
